# TRIM26

Organism: Homo sapiens
Source: Enrichr library BioPlex 2017
Set type: proteins that physically interact with the named protein or belong to its complex
Resource: http://bioplex.hms.harvard.edu/

Genes (16):
- CAVIN1 (caveolae associated protein 1)
- CREB3 (cAMP responsive element binding protein 3)
- DACH2 (dachshund family transcription factor 2)
- DCLRE1C (DNA cross-link repair 1C)
- DDRGK1 (DDRGK domain containing 1)
- LLGL2 (LLGL scribble cell polarity complex component 2)
- MACROH2A2 (macroH2A.2 histone)
- PES1 (pescadillo ribosomal biogenesis factor 1)
- PYHIN1 (pyrin and HIN domain family member 1)
- RPS7 (ribosomal protein S7)
- THAP7 (THAP domain containing 7)
- YAF2 (YY1 associated factor 2)
- ZBTB38 (zinc finger and BTB domain containing 38)
- ZNF169 (zinc finger protein 169)
- ZNF223 (zinc finger protein 223)
- ZNF707 (zinc finger protein 707)
